Organism: Homo sapiens
Source: SMPDB, Enrichment Map gene sets

Genes (29):
- CYP4F8 (cytochrome P450 family 4 subfamily F member 8)
- PTGIS (prostaglandin I2 synthase)
- GGT1 (gamma-glutamyltransferase 1)
- EPHX2 (epoxide hydrolase 2)
- CYP2B6 (cytochrome P450 family 2 subfamily B member 6)
- ALOX5 (arachidonate 5-lipoxygenase)
- ALOX12 (arachidonate 12-lipoxygenase, 12S type)
- CYP2U1 (cytochrome P450 family 2 subfamily U member 1)
- ALOX15 (arachidonate 15-lipoxygenase)
- AKR1C3 (aldo-keto reductase family 1 member C3)
- CYP2J2 (cytochrome P450 family 2 subfamily J member 2)
- PRXL2B (peroxiredoxin like 2B)
- CYP4A11 (cytochrome P450 family 4 subfamily A member 11)
- CYP2C8 (cytochrome P450 family 2 subfamily C member 8)
- PTGDS (prostaglandin D2 synthase)
- GPX1 (glutathione peroxidase 1)
- CYP2E1 (cytochrome P450 family 2 subfamily E member 1)
- ALOX15B (arachidonate 15-lipoxygenase type B)
- LTC4S (leukotriene C4 synthase)
- ALOX12B (arachidonate 12-lipoxygenase, 12R type)
- CBR1 (carbonyl reductase 1)
- TBXAS1 (thromboxane A synthase 1)
- PTGS1 (prostaglandin-endoperoxide synthase 1)
- CYP4F3 (cytochrome P450 family 4 subfamily F member 3)
- PTGS2 (prostaglandin-endoperoxide synthase 2)
- PLA2G4B (phospholipase A2 group IVB)
- LTA4H (leukotriene A4 hydrolase)
- CYP4F2 (cytochrome P450 family 4 subfamily F member 2)
- PTGES (prostaglandin E synthase)

Pathway: Fenoprofen Action Pathway
Identifier: SMP0000696
